somatic recombination of immunoglobulin genes involved in immune response
Sus scrofa, Gene Ontology annotations

The process in which immunoglobulin genes are formed through recombination of the germline genetic elements, also known as immunoglobulin gene segments, within a single locus following the induction of and contributing to an immune response.

Identifier: GO:0002204
Parent terms: is a somatic diversification of immunoglobulins involved in immune response; is a somatic recombination of immunoglobulin gene segments
Child terms with annotated genes: isotype switching (8)
Aspect: biological process
Evidence codes: IBA biological aspect of ancestor

Genes annotated directly (1):
- MSH2 (mutS homolog 2): involved in, IBA

Further genes annotated to more specific terms (8):
BATF, EXOSC3, EXOSC6, HSPD1, NFKBIZ, PCYT1A, RNF8, SANBR
